Organism: Rattus norvegicus
Source: Gene Ontology annotations
Aspect: biological process
Evidence codes: IDA direct assay; IMP mutant phenotype; ISO sequence orthology

Genes annotated directly (4):
- Adarb2 (adenosine deaminase RNA specific B2): involved in, ISO
- Bag4 (BAG cochaperone 4): involved in, IMP PMID:14559896
- Hnrnpc (heterogeneous nuclear ribonucleoprotein C): involved in, IDA PMID:9792439
- Syncrip (synaptotagmin binding, cytoplasmic RNA interacting protein): involved in, IMP PMID:11134005

GO term: negative regulation of mRNA modification
Any process that decreases the rate, frequency, or extent of the covalent alteration of one or more nucleotides within an mRNA molecule to produce an mRNA molecule with a sequence that differs from that coded genetically.
Identifier: GO:0090367
Parent terms: is a regulation of mRNA modification; is a negative regulation of mRNA metabolic process
Regulates: negatively regulates mRNA modification
